Phenotype: abdominal ventral longitudinal muscle 2
Species: Drosophila melanogaster
Database: FlyBase phenotype annotations (phenotypic class, or the anatomical structure affected)

Genes whose perturbation gives this phenotype (1):
- Sema2a (Semaphorin 2a): Sema2a<03474> PMID:9604933; Sema2a<ex59> PMID:9604933; Sema2a<03021> PMID:9604933
